Disease: Lung Neoplasms
Species: Homo sapiens
Database: DisGeNET, all sources
UMLS: C0024121
Class: Neoplastic Process

Score 0.3 or more (265):
CDKN2A, TP53, PTEN, BRCA2, EGFR, GSTP1, KRAS, PIK3CA, ERCC1, BRAF, CDH13, AKT1, SLC67A1, STK11, NOTCH3, CTNNB1, ERBB2, FHIT, GSTM1, IL6, IL10, MET, OGG1, MAPK1, TERT,
WT1, IL24, RASSF1, CD274, BIRC5, GSTT1, MYC, TNF, CCND1, ESR1, HRAS, TGFB1, FOXM1, MMP1, MPO, FAS, RUNX3, MAP2K7, RARB, SOX2, SPP1, CASP8, MAPK14, EPHX1, ERBB3,
GPX1, PCNA, XPC, CDKN1A, CYP1B1, CYP2A6, CYP24A1, IFNG, MAPK3, TP73, DNAI7, FASLG, BCL2L1, CHRNA5, MAP3K8, CYP2E1, DAPK1, DNMT3A, ERCC6, IL1B, MCL1, MMP10, MTHFR, PTGIS, RAF1,
TTR, TYMS, CLPTM1L, MIR21, APC, APOE, CEACAM1, DDR1, CAV1, CDKN1B, CHRNA3, CYP1A2, EFEMP1, FEN1, GJA1, IL2, PRDX1, SERPINA1, SFTPD, SLC7A5, SOX30, CHEK2, PDCD4, MIR155, ACTB,
ANXA2, APOA1, CALML3, CCND2, CHRNA7, CRP, ACE, DPYD, EGR1, FGF9, GAST, GJB1, GCLC, NRG1, HES1, CCN1, JUN, MARCKS, PRKN, PPP2R1B, HTRA1, ROBO1, STAT5A, TEP1, TFRC,
TLR4, VHL, TP63, SELENBP1, DOK2, CXCL14, PRDX6, RAMP2, BHLHE41, DOK3, DAB2IP, MIR222, MIR30A, MIR34B, MIR34C, A2M, ADA, JAG1, ANK3, APOC3, ATOX1, AZGP1, SERPING1, CA12, CCNG1,
CDKN1C, CES1, CHRNA2, CHRNB4, CLTB, COL6A1, CPE, CCN2, DNASE1L3, DOK1, EEF2, EFNB2, EMX2, FGFR1, FGFR2, FOS, FOSB, FOSL2, GATA6, GC, GPX3, GRB7, HMOX1, ID3, IDS,
IGBP1, IRF1, JUNB, JUND, LECT2, MPP1, NFYA, NOS2, NOTCH2, NPPA, PGGT1B, PON1, PPBP, PTMA, RAD21, RAD52, RIT1, CCL18, SELENOP, SFTPB, SLC3A2, SMARCC1, SOX9, STIM1, TGFBR2,
TSHR, TYRP1, UGT2B17, WNT5A, IL1R2, BAP1, IKBKG, PDLIM4, RNASET2, BECN1, MAP4K4, IER2, CLCA2, SECISBP2L, IQSEC1, COX17, SPRY2, SMC2, ADAM28, EHMT2, USP18, HEY1, RCHY1, SND1, SLCO1B3,
PYCARD, HILPDA, SIDT2, CHST15, ERGIC3, RTEL1, TMEM45A, EAF2, AVPI1, ALX4, ATG101, STN1, CWH43, RIOX2, ACSM1, LMNTD1, RICTOR, ANKRD18A, MIRLET7BHG, MIR10A, MIR127, MIR136, MIR146A, MIR154, MIR193A,
MIR224, MIR31, MIR98, MIR302D, MIR369, MIR370, MIR4435-2HG, MIR409, MIR410, MIR511, MIR432, MIR494, MIR487B, MIR938, CCAT1

Score 0.1 to 0.3 (42):
- GGT5 (gamma-glutamyltransferase 5)
- RB1 (RB transcriptional corepressor 1)
- EWSR1 (EWS RNA binding protein 1)
- GPC3 (glypican 3)
- HPGD (15-hydroxyprostaglandin dehydrogenase)
- RELA (RELA proto-oncogene, NF-kB subunit)
- STAT6 (signal transducer and activator of transcription 6)
- TRIM28 (tripartite motif containing 28)
- ALK (ALK receptor tyrosine kinase)
- CD44 (CD44 molecule (IN blood group))
- CYP1A1 (cytochrome P450 family 1 subfamily A member 1)
- ERCC2 (ERCC excision repair 2, TFIIH core complex helicase subunit)
- LMNA (lamin A/C)
- MDM2 (MDM2 proto-oncogene)
- MGMT (O-6-methylguanine-DNA methyltransferase)
- MMP2 (matrix metallopeptidase 2)
- MMP9 (matrix metallopeptidase 9)
- NAB2 (NGFI-A binding protein 2)
- NFE2L2 (NFE2 like bZIP transcription factor 2)
- PDGFRB (platelet derived growth factor receptor beta)
- ABCB1 (ATP binding cassette subfamily B member 1)
- PPARG (peroxisome proliferator activated receptor gamma)
- PTGS2 (prostaglandin-endoperoxide synthase 2)
- REST (RE1 silencing transcription factor)
- SLCO2A1 (solute carrier organic anion transporter family member 2A1)
- SMARCA4 (SWI/SNF related BAF chromatin remodeling complex subunit ATPase 4)
- STAT3 (signal transducer and activator of transcription 3)
- NKX2-1 (NK2 homeobox 1)
- VEGFA (vascular endothelial growth factor A)
- WRN (WRN RecQ like helicase)
- XRCC1 (X-ray repair cross complementing 1)
- CXCR4 (C-X-C motif chemokine receptor 4)
- GPRC5A (G protein-coupled receptor class C group 5 member A)
- TRIP13 (thyroid hormone receptor interactor 13)
- POU6F2 (POU class 6 homeobox 2)
- MBTPS2 (membrane bound transcription factor peptidase, site 2)
- PERP (p53 apoptosis effector related to PMP22)
- ZFTA (zinc finger translocation associated)
- DIS3L2 (DIS3 like 3'-5' exoribonuclease 2)
- TRPV3 (transient receptor potential cation channel subfamily V member 3)
- H19 (H19 imprinted maternally expressed transcript)
- H3P10 (H3 histone pseudogene 10)

Score below 0.1, mostly text-mined (1179):
CASP3 EGF KEAP1 DNMT3B GABPA HIF1A EML4 BCL2 CDH1 EZH2 IGF1 CXCL8 IL17A POMC CEACAM5 CRK ESR2 IGFBP3 NFKB1 PIK3CB PIK3CD PIK3CG CADM1 APEX1 CASP9
F3 FN1 KRT19 RBL2 RET CXCL12 SKP2 SOD2 TWIST1 VIM AGER ATM BAX CTSB CYP19A1 NQO1 MTOR GLS HGF HNRNPA2B1 ABCC1 PLAUR SPARC TSC2 TTF1
SCGB1A1 AIMP2 NR1I2 GRAP2 RBM5 AHSA1 CXCR6 TUSC2 SMUG1 RNF19A POLDIP2 ACKR3 NAT2 ABL1 PARP1 ADRA1A ADRA2B ALDH2 ALDH3A1 XIAP AREG RHOB ASCL1 BRS3 CA9
CD40LG CEBPA CSF2 CTLA4 CTNND1 DDX3X DNMT1 E2F1 EDNRA ENO2 ETV4 FUS GAPDH GPR42 GRP HMMR TNC IGFBP7 INSM1 KIF22 LOX EPCAM MLH1 MMP7 MMP12
MSH2 MST1R MT-CO2 MYCL NME1 NRAS SERPINB5 PTHLH PXN ROS1 RRM1 SRSF1 SFTPC SLC2A1 SOX4 SSTR4 AURKA SULT1A1 TBX1 ZEB1 THBS1 TIMP3 UCHL1 WNT7A HMGA2
FZD9 RECK CUL4A TNFSF10 ADAM9 SOCS3 LPAR2 ABCG2 PTGES KIF14 DLC1 PRMT5 HPSE EPB41L3 TBC1D9 SIRT1 BRMS1 BPIFA1 ZMYND10 TLR9 ERRFI1 RASSF5 SLCO6A1 DDX53 RAB37
GSTK1 MIR205 MIR34A MTCO2P12 ACHE AHR AKT2 ANGPT1 ANGPT2 ANXA1 BIRC2 BIRC3 KLK3 BMI1 BNIP3 TSPO CALR CAMP CBS CD74 CHGA CHI3L1 CHRM3 CHRNA4 CHUK
COL11A2 CREB1 CREBBP CTAG1B CXADR CYP2F1 CYP3A4 AKR1C1 DMP1 EDN1 EDNRB EPHA2 EIF4E ENG ERBB4 EREG F2R F2RL1 PTK2B FLNB FLT4 HSPA4 IFI27 IFNA1 IFNA13
IGF1R IGF2 IGF2R IKBKB IL4 IDO1 ING1 EIF3E ITGAE KIF5B KRT8 RPSA LGALS3 LRP1 MAD2L1 SMAD2 SMAD3 SMAD4 MAGEA1 MEN1 SCGB2A2 MIF MKI67 MMP3 MNAT1
MUC1 MXI1 NBN NCAM1 NEUROD1 NFATC1 NTRK1 NTSR1 PAX5 PDCD1 PDGFB PDGFRA PIM1 PLG PLK1 PPIA PRKCA PRKCD PRKCI PRKCZ PRKDC MAPK8 MAP2K1 PRL PSEN2
PSMD9 PTBP1 PTGER2 PTPRO MOK RPL36A S100A2 S100A4 CCL2 SEMA3F SFRP1 SRSF2 SMARCA2 SP1 SST SSTR2 SYP TCF7L2 TERF1 TGFA TGFBI TGFBR1 TIMP1 TK1 TM7SF2
TYRO3 UBE2N VDR VEGFC XPA PLA2G6 SPARCL1 USO1 AKR1C3 PEA15 HYAL2 ABCC3 FADD TNFRSF10B LIMD1 KLF4 KIF23 ADAMTS1 MVP PDCD6 TUBB3 NXF1 ZNRD2 DCTN6 NES
CPSF4 GADD45G RALBP1 YWHAQ UBE2C KLK8 SEC14L2 LATS2 RGS17 DKK3 IL17C POLL TMEM97 UBE2T OBP2A FOXP3 TMED7 IPO11 SLC52A1 SAGE1 CHFR TMPRSS4 DPYSL5 AKR1B10 PCBP4
CDCP1 SLC52A2 PPP1R9B MFSD2A SACK1A IL33 SCGB3A1 HTRA3 CAVIN3 UCN3 CYGB ARL11 PWAR1 NANOS3 TICAM2 MIR126 MIR134 MIR206 MIR27B MIR133B MIR486-1 SFTPA2 MIR944 TMED7-TICAM2 H3P23
NAT1 ACLY ADAM8 ADCYAP1 ADCYAP1R1 ADH1C ADH5 ADM AGTR2 ALB ALCAM ABCD1 ALDH1A1 ALOX15 AMFR AMPH ANG ANK1 ANPEP AQP1 AR ARG2 RHOA ARHGAP5 ARHGDIB
BMAL1 ARRB1 ARSB STS ARSF ATOH1 ATP7B AVP AXL BAD BAK1 BID BLM CXCR5 BMP2 BRCA1 BSG KLF5 BUB1 C4BPA C5AR1 CACNA1A CALCA CALCR CASP2
CASP4 CASP5 CASP10 CAV2 RUNX2 CBR1 CCK CCKBR CCNE1 CCNH CD1D CD36 ENTPD1 CD40 CD47 CD68 CDC25A CDC42 CDK3 CDK4 CDK7 CDKN2B CDX2 CEBPB CTSC
CFTR CGA CEACAM3 CEACAM7 CHAT CHEK1 CHKA CLU CCR7 LTB4R ABCC2 PLK3 KLF6 CPB2 CLDN4 CRABP2 ATF2 CSF1 CSF3 CSTA CSTB CTSH CTSK CTSL CUX1
CYBB CYP2A13 CYP2B6 CYP2C19 CYP2C9 CYP2D7 CYP2D6 CYP4B1 CYP27B1 DAB2 GADD45A DECR1 DIO3 DLX4 DLX5 DMBT1 DPYSL3 RCAN1 DSG3 DSP SLC26A2 DUSP1 DUSP3 DVL1 DVL2
DVL3 E2F3 E2F4 EIF5 EIF5A ELANE ELAVL2 ELAVL4 ELK3 ELN MARK2 ENO1 SLC29A1 EPHA3 EPHB1 EPHB2 EPHB4 EPO EPS15 EYA4 ERCC3 ERCC4 ERCC5 ERG ETV1
ETV5 FASN FGA FGF1 FGFR4 FLI1 FLT1 FMR1 FRA6E FUT4 FYN GABRA3 GALNT3 GATA2 GATA4 GDF10 GFAP B4GALT1 GHR GHSR GJB2 GCLM GLUL SFN GPX4
NR3C1 GRPR GSK3B GSN GSS GSTA4 GSTM4 MSH6 GTF2H1 GTF2H2 GZMB H2AX HADHA HDGF CFH HIVEP1 HK1 HK2 HLA-B HLA-G HMGB1 HMGA1 NR4A1 FOXA1 FOXA2
HNF4A HNRNPA1 HOXA11 HP HPRT1 ERAS HSPA5 HSPA8 HSPB1 HSP90AA1 HSP90AA2P HYAL1 ICAM1 IRF8 ID2 CFI IFN1@ IFNA2 IFNA17 IGFBP2 IL1A IL1RN IL6ST IL7 CXCR2
IL10RA IL13 IL15 IL18 ILF2 ILK ING2 ISL1 ITGA2 ITGA2B ITGA5 ITGA9 ITGB1 ITGB3 ITGB4 ITK JAK1 JAK2 KCNJ3 KCNJ5 KCNJ6 KCNJ9 KDR KIT STMN1
LDHA LDHB LEP LETM1 LGALS3BP LMO2 LPL LTA LTF SMAD1 SMAD5 MAGEA3 MAGEA4 MAGEB1 MAGEB2 MAL MAP1B MAX MBD1 MBL2 MCC MCM7 ME1 ME2 MECP2
MAP3K1 MAP3K3 MGAT5 KITLG MGST1 CXCL9 MMP8 MMP13 MMP14 MMP19 MPL MST1 NUDT1 MTR MUC2 MUC3A MUC4 MYO9B CEACAM6 NUCLEOLIN NEDD9 NFKBIA NIT1 GNE NOTCH1
NPM1 NTRK2 NTS OCA2 ODC1 TNFRSF11B OXTR P2RX7 P2RY2 P2RY6 PAEP PAM PAWR PCDH7 PCNT PDE4A PFDN1 PGF SLC25A3 PIK3C3 PIP PKLR PKM PKP1 PLA2G2A
PLAGL2 PLAU PLCG1 POLE POR POU3F2 PPARA PPARD PTPA PRG2 PRKAA1 PRKAA2 PRKAB1 PRKCE MAPK7 MAP2K2 MAP2K3 PSG2 PSMA4 PSMD4 PTGDR PTGDS PTGER1 PTGER4 PTGS1
PTK2 PTPN3 PTPN11 PTPRA RAC1 RAD9A RAD17 RAD51 RALA RASGRF2 RBBP6 OPN1LW REG1A ABCE1 ROCK1 RORC RPE65 RPS3A RPS6KA1 RPS6KB1 RPS29 RTN1 RXRA RXRB S100A6
S100A11 SAT1 CCL4 CCL5 CCL21 CCL22 CXCL5 SDC1 SEL1L SELE SELP MAP2K4 SET SHMT1 ST8SIA1 SLC2A5 SLC5A2 SLC6A2 SLC6A8 SLC19A1 SLPI SNAI2 SMARCA1 SMO SMPD1
SNAP25 SNCG SOD1 SPOCK1 SRC STAT5B SYK TBXAS1 TDG CRIPTO3 TF TFAP2B TFDP1 TGFB3 TGM1 THBS2 THPO THRA TLE1 TMPO TOP1 TPO TPT1 TRPC3 TRPM2
TSC1 TNFSF4 TNFRSF4 TXN UBA7 UCP1 UCP2 UCP3 UCK2 USF1 UVRAG VAV1 VDAC1 EZR VWF WFS1 XBP1 XBP1P1 XPO1 XRCC5 YWHAE YWHAZ ZNF185 PRDM2 LEPQTL1
SCLC1 SEMA3B REEP5 PRRC2A BAG6 GHS TFPI2 ADAM12 RASSF7 CSRP3 FOSL1 ANP32A GATD3 RBM10 AXIN1 AXIN2 PLA2G10 SLC25A11 SPOP NR0B2 CBX4 TNKS VAMP8 RIPK1 DLK1
FGF18 NRP2 NRP1 CCN6 CCN4 PROM1 PER2 IER3 EIF2B5 MBD4 BTRC TNFSF18 F2RL3 TM4SF5 RPL14 NFS1 PAPSS1 ANGPTL1 USP14 AIFM1 CCNB2 SLC28A1 EXO1 TMSB10 AURKB
IL32 CACNA2D2 BCL7B CD83 MMP20 SLIT2 PPIG LONP1 ADIPOQ ZFYVE9 SELENOF NTN1 AIM2 ATG5 NAPSA GDF15 BAG3 NRG2 NCOR1 ISG15 ESPL1 RASSF2 IST1 SCRN1 GIT2
ARHGEF11 MED24 THOC1 DMTF1 BCL2L11 PTPRU LRPPRC TOB1 FAM13A PDZK1IP1 ALYREF OLIG2 CTDSPL MSLN ABCC4 SEMA3A TUBA1B PIAS3 YAP1 FBLN5 P3H3 AGR2 HTATIP2 IFI44 MRPL28
SPAG5 PDPN POSTN NPRL2 IGF2BP1 CELF1 CTCF DLL3 CHL1 PLAC1 PLK2 WDR4 PDE10A NMU MALT1 LYVE1 SUB1 APOBEC2 HNRNPA0 BTG3 CKAP4 SLC27A4 GLIPR1 TLK2 TMSB15A
RIPK3 DNAJB4 CEP43 PTP4A3 NISCH WIF1 IRAK3 RASSF8 HPS5 MGLL XRN2 CRIPTOP6 TPX2 NT5C2 SPEN IFT38 COLGALT2 ATG4B MLC1 SULF1 PRRC2C SYNM DICER1 COTL1 SIRT4
BRD4 SRRM2 SEZ6L HSPBP1 LDOC1 SLC7A11 CIZ1 NOCT MOB4 ABI3BP SAMHD1 SIN3A KLK13 PHGDH INTS6 GREM1 VCX NPTN LAT LYPD3 FOXP1 IL37 RBMS3 HPGDS RBMX
POLM TRIB2 NXT1 TBK1 USP25 EEF2K PSAT1 UBQLN1 EFEMP2 TBX21 KLK14 DUOX2 F11R DESI2 CLEC1B TLR7 ZBTB7A DCDC2 NELFCD DTL LARS1 HDAC7 GDE1 METTL13 RTRAF
CHMP3 GHRL DUOX1 TREM1 DLL4 RNF111 TRIT1 MKS1 NSD3 ANO1 FANCL CDCA8 PRMT6 PBRM1 MOB1A IMP3 FBXW7 STYK1 MEG3 FERMT1 NHP2 IARS2 DOK4 PAG1 PBK
SULF2 PDGFC CTNNBL1 METTL3 CCL28 RAD18 PNO1 PMEPA1 OTUD7B SLC12A9 KNL1 RTN4 PELI1 SALL4 AHRR SERINC1 CIP2A MUC3B NEUROD4 SCAF1 FKBPL TP53AIP1 ERVK-6 SAMSN1 NOD2
GPR135 PORCN PLEKHG2 MARCKSL1 WNK1 GGCT AHNAK WDR77 FSD1 BIRC7 VTCN1 SUV39H2 TLCD3A WLS PDGFD TET1 COL18A1 MAGED4B MAP1LC3B LAS1L QTRT1 FSD1L MRO HDAC10 MINDY4
CHCHD5 PLPP5 HOPX MAK16 MYO18B CBX2 TNS4 TOX2 ABCC10 MTDH SPECC1 DTD1 BPIFB1 MUC16 EGLN3 CYTOR AZIN2 DNTTIP1 OLIG1 HSPA12B SCGB3A2 ZNF813 CPT1C TIPE1 GJB4
CIMIP1 MUC17 GATA5 CTCFL EIF5AL1 ARHGAP27P1 CCBE1 SPC24 PDIK1L DPPA2 PEBP4 SLC5A8 C18orf54 CITED4 ADAMTS18 RHOV CADM4 FLCN RDM1 TUBB DDIAS HNRNPA3 CT47A11 TMEM196 FRMD3
SGMS1 COPD LYPD5 GADL1 SOX2-OT SERINC2 PWAR4 CFAP100 HES5 LIN28B FLT1P1 LINC01194 MIRLET7B MIRLET7C MIRLET7G MIR10B MIR137 MIR150 MIR183 MIR184 MIR187 MIR195 MIR204 MIR221 MIR25
MIR30C2 MIR17HG MIR135B MIR495 MIR526B MIR527 XAGE1A SFTPA1 SNORA80E MIR411 MIR574 MIR582 MIR657 MIR660 MAGED4 POTEF IQANK1 CD24 MIR3662 LINC01672 ADAMTS9-AS2 MICA COMMD3-BMI1 MIR4423 GATD3B
LOC102724560 ERVK-32 H3P9 H3P33
